Organism: Mus musculus
Source: Mouse Genome Informatics, Mammalian Phenotype annotations of single-gene genotypes

Genes whose perturbation gives this phenotype (2):
- Cd63 (CD63 antigen): Cd63<tm1Psa>/Cd63<tm1Psa> PMID:19075008
- Slc26a3 (solute carrier family 26, member 3): Slc26a3<tm1Sole>/Slc26a3<tm1Sole> PMID:17001077

Further genes annotated to more specific terms (47):
Abcb1a, Ace2, Ahr, B3gnt6, Cacnb4, Ccr2, Elf3, Epcam, Foxp3, Gatm, Gbp2b, Gfus, Gimap5, Gnai2, Gpa33, Gsdmd, Gucy2c, Hoxa11os, Il2, Il2ra, Itpkb, Jak3, Khdrbs2, Krt8, Lif,
Map3k8, Mir139, Mlxipl, Mmp7, Muc13, Muc2, Myo5b, Nfil3, Nfkb1, Nkx2-3, Nlrp6, Nlrp9b, Pcsk1, Prkdc, Ptpn2, Ptprc, Rab8a, Reln, Slc9a3, Tcra, Trpv5, Tvp23b

Phenotype: increased feces water content
increase in the amount of water in the feces
Identifier: MP:0014483
Synonyms: increased faeces water level
Parent terms: is a abnormal feces water content
Child terms with annotated genes: diarrhea (48)
